Gene list: SF172
Species: Homo sapiens
Database: Harmonizome dataset CCLE Cell Line Gene CNV Profiles
Description: cell line derived from central nervous system (Cancer Cell Line Encyclopedia)
Set type: cell line
Association: gene-cell line associations by copy number variation of gene across cell lines
Measurement: copy number variation by microarray

High copy number (864):
C3orf38, RXRA, ZNF654, SULT2B1, HTR1F, CGGBP1, GAS7, PIRT, MAGOH2P, ADPRM, SCO1, TMEM238L, TMEM220, MYH3, MYH1, MYH2, MYH13, MYH4, MYH8, ZNF99, ZNF492, CACNA2D3-AS1, LRTM1, ESRG, TMEM45A,
IMPG2, ARB2BP, COL8A1, LNP1, TOMM70, SENP7, CDC50CP, OR5H6, MIR3921, NIT2, TBC1D23, ABI3BP, OR5H1, OR5H14, OR5AC2, OR5H15, OR5K4, OR5K1, OR5K3, OR5K2, GPR15, CLDND1, CPOX, ST3GAL6-AS1, RIOX2,
CRYBG3, ARL6, ST3GAL6, OR5H2, ZNF91, ZNF728, ZNF724, RPSA2, ZNF726, ZNF681, PROS1, BMPR1B, TRIM64C, OR4A47, FOLH1, TRIM49B, TRIM51G, CHMP2B, VGLL3, MIR4795, POU1F1, ZNF18, DNAH9, MIR744, MAP2K4,
FILIP1L, CMSS1, ZNF675, OR11H1, GABRR3, LINC00670, DCBLD2, SPTBN1, OR11H12, ASAH2, SHISA6, HAVCR1P1, ELAC2, ARHGAP44, VPREB1, DMBT1, RPL23AP82, CADM2-AS2, MIR5688, NKAIN3, MYOCD, LINC00879, ZNF254, LRRC73, TJAP1,
DLK2, YIPF3, POLR1C, XPO5, SLC22A7, ZNF318, TTBK1, CRIP3, ABCC10, DNPH1, CUL9, SRF, PCOLCE2, SUPT3H, POM121L1P, GGTLC2, WASHC2A, NSUN3, LGALS9B, COX10, CDRT15, MGC12916, HS3ST3A1, ALDH3A1, SLC47A2,
BMS1P20, RASSF3, CCDC144CP, SPECC1, ULK2, AKAP10, DHFR2, TBC1D26, CDRT15P2, CDRT15L2, CDRT4, TVP23C, TVP23C-CDRT4, TFG, ADGRG7, MED9, RASD1, PEMT, MIR33B, SREBF1, SMCR5, RAI1, CNPY3, KLHDC3, PEX6,
PTCRA, GNMT, MRPL2, CUL7, PPP2R5D, RRP36, MEA1, KLC4, PTK7, PRPSAP2, ZNF280A, ZNF280B, PRAME, LOC648691, SACK1G, SLC5A10, KRT17P5, EVPLL, MIEF2, SHMT1, SMCR8, FLII, ALKBH5, LLGL1, TOP3A,
MYO15A, ATPAF2, DRG2, DRC3, TOM1L2, GID4, LOC440040, HS3ST3B1, COX10-DT, CDRT15P1, ALDH3A2, USP22, CCDC144NL, MAP2K3, TMEM11, NATD1, CADM2, CDRT7, LOC441601, LINC00570, ROCK2, STX19, MEIS3P1, MIR4731, MIR1288,
LOC646813, BID, BCL2L13, TEKT3, ZNF286A, FBXW10B, TRIM16, NT5M, PLD6, FLCN, COPS3, MPRIP, HDHD5, HDHD5-AS1, TMEM121B, ADA2, CECR3, LOC642426, IL17RA, SLC47A1, RNF112, FBXW10, TVP23B, FOXO3B, ZNF286B,
ATP6V1E1, TRIM16L, MIR548AE2, OR4C13, BANK1, TNFRSF13B, KCNJ18, KCNJ12, DHRS7B, MIR3198-1, PMP22, FAM106A, CCDC144BP, VIRMA, CECR2, ARL13B, UBB, CENPV, ZNF287, ZNF624, PIGL, TTC19, ZSWIM7, ADORA2B, NCOR1,
CECR7, LGALS9C, MFAP4, MAPK7, B9D1, MIR1180, EPN2-IT1, EPN2-AS1, MIR650, GAB4, KRT16P2, TBC1D28, ZNF616, ZNF614, ZNF841, KIR3DL3, GRAP, SNORD49B, SNORD65, SNORD49A, TRPV2, LRRC75A, SNHG29, LINC02693, HSFY1P1,
USP32P2, KIR2DL3, OR4C12, EPHA6, POTEG, PEX39, RPL7L1, EPN2, PTK2, KRT16P3, MICAL3, ZNF432, ZNF615, BORA, MZT1, DIS3, TBCC, ATP6V0CP3, PRPH2, KIF21A, BICRAL, SLC2A13, DLGAP5, LGALS3, TOP3B,
H1-7, ZNF641, WNT5A, MIR648, CCT8L2, TPTEP1, XKR3, PIBF1, REDIC1, ABCD2, IGLL5, UBR2, MIR4698, PCED1B, PCED1B-AS1, MAPK1IP1L, PPM1F, CNIH1, CGRRF1, GMFB, CDKN3, AMIGO2, MIR4308, SAMD4A, GCH1,
SOCS4, WDHD1, CCDC184, OR10AD1, PFKM, ASB8, POM121L8P, YPEL1, MIR4256, WNT2B, GXYLT1, LRRK2, LINC00971, GTPBP2, PRICKLE4, TOMM6, FRS3, NFKBIE, DRC5, TMEM151B, HSP90AB1, SLC35B2, MIR4647, SLC38A4, VEGFA,
LINC01512, LINC03040, NR3C2, GRAPL, ST7L, TMEM191B, PI4KAP1, RIMBP3, MRPL14, LINC00938, TMEM106C, RAB36, MIR5580, CAPN11, TMEM63B, SENP1, SLC25A18, MAPK1, ERC2-IT1, ANKRD62P1-PARP4P3, BMP4, FAM106C, MIR301B, MIR130B, YDJC,
PPIL2, CCDC116, SDF2L1, PLEKHA8P1, ZCRB1, PPHLN1, PRICKLE1, MIR4642, SLC29A1, MAD2L1BP, AARS2, SPATS1, SLC38A1, SCAF11, YAF2, TRERF1, MRPS18A, SLC48A1, USP32P1, KLF5, CCDC196, ARID2, BYSL, MED20, USP49,
RSPH9, COL2A1, KIF27, NTN5, DBP, CA11, SPHK2, RPL18, SACK1E, SPACA4, BCAT2, FUT2BP, CCDC144A, RACGAP1P1, DBX2, POLH, PDZRN4, C19orf73, LIN7B, CGB8, SNAR-G2, CGB7, CGB5, CGB1, SNAR-G1,
NTF4, CGB2, CYP4F12, GUCA1B, MRPS10, CDC5L, RAPGEF3, ENDOU, RPAP3, SLC38A2, EPHA3, MIR4706, LOC100506321, GPX2, CHURC1, RAB15, SPTB, PLEKHG3, HNRNPKP3, UBE2L3, AKAP5, ZBTB25, ZBTB1, TEX21P, HSPA2,
MTHFD1, PPP1R36, C6orf132, TAF8, GUCA1A, CCND3, MIR4708, FUT8-AS1, PCGF3, VDR, HDAC7, NUCB1, FTL, BAX, HRC, DHDH, TRPM4, PPFIA3, FOXD2-AS1, FOXD2, FOXE3, CMPK1, HSD17B14, API5, OR8B12,
OR8A1, RASIP1, MAMSTR, FUT1, IZUMO1, FGF21, FUT2, CGB3, LHB, RUVBL2, GYS1, ANO6, SYNGR4, KDELR1, SNRNP70, KCNA7, GPHN, KCNH5, MIR129-2, FUT8, TWF1, IRAK4, PUS7L, ADAMTS20, NELL2,
CYTH2, LMTK3, WDR89, SCFD1, G2E3, FNTB, MAX, CHURC1-FNTB, TTC17, ESR2, MIR4761, MIR185, ARVCF, TXNRD2, PRKCB, MIR4324, GSTM2, PLEKHA4, PPP1R15A, GPHB5, TDRD6, PLA2G7, ENPP4, SLC25A27, HIC2,
SYT13, KCNJ14, GRWD1, GRIN2D, RHOJ, EMP3, PLA2G4C, CABP5, ODAD1, TMEM143, ZNF114, CARD8-AS1, LIG1, ANKRD66, SNAR-C3, SNAR-C4, MIR670, SNAR-C5, SNAR-C1, SNAR-A12, SNAR-A2, SNAR-A1, SNAR-C2, SNAR-A13, TPRX1,
CRX, SULT2A1, SGPP1, SYNE2, RUNX2, PPP2R5E, CHST1, LOC100507384, OPN5, ADGRF4, SIGLEC16, TRMT2A, MIR1306, MIR3618, TANGO2, DGCR8, CD37, DKKL1, TEAD2, MIR3938, SIGLEC11, KLK5, KLK7, KLK6, KLK4,
NAPSA, KCNC3, RNF103-CHMP3, RMND5A, TULP2, SERTAD4BP, SNAR-D, SNAR-B2, SNAR-B1, MIR586, ENPP5, CYP39A1, RCAN2, TNFRSF21, CD2AP, ELSPBP1, CDC50B, CARD8, COMT, ZNF473, BSPH1, SELENOW, EHD2, TMEM117, RSPH14,
GNAZ, MYH14, IZUMO2, MEP1A, LINC02716, ADGRF1, TMEM191C, GPR32, SNORD88C, TMEM277P, PTCHD4, SNORD88A, ACP4, C19orf48P, SNORD88B, KLK1, MYBPC2, ASPDH, LRRC4B, JOSD2, SYT3, GARIN5A, EMC10, SPIB, NR1H2,
POLD1, SNAR-F, C19orf81, LINC00896, LOC284865, ZDHHC8, LOC388849, RANBP1, KLK9, KLK8, KLK11, KLK12, KLK10, CTU1, SEC14L1P1, ALKBH3-AS1, ALKBH3, SLC6A16, LOC221122, TP53I11, KLK3, KLKP1, ADGRF2P, SIGLEC7, KLK2,
SIGLEC17P, CD33, SIGLECL1, NAPSB, PRDM11, SYT16, TSPAN18, MIR1286, MYMK, FAM163B, SLC2A6, CACFD1, ADAMTSL2, CTTNBP2NL, MEIS3, DHX34, BICRA, C5AR1, C5AR2, BBC3, INAFM1, CCDC9, MAPK8IP1, FREY1, CRY2,
PTH2, ALDH16A1, GFY, FLT3LG, SLC17A7, KASH5, PIH1D1, SIGLEC8, CNTN1, SLC35C1, PEX16, LARGE2, HIF1A-AS2, SNAPC1, PHF21A, CLIC5, ALX4, CLEC11A, SHANK1, KLK14, KLK13, PI4KAP2, C11orf96, ACCSL, ZNF473CR,
PNKP, MIR4749, CD82, SIGLEC9, IGLON5, DBH, DGCR6L, ADGRF5, SNORD32A, SNORD34, RPL13A, RPS11, SNORD35B, SNORD33, MIR150, SNORD35A, C19orf84, CLDND2, VSIG10L, NKG7, ETFB, LIM2, RRAS, PRR12, PRRG2,
SIGLEC10, LOC100129083, MED25, PTOV1-AS1, PTOV1, FUZ, CEACAM18, HIF1A, VRK3, HSD17B12, ACCS, EXT2, SARDH, RTN4R, KPTN, ZNF541, MIR4751, ATF5, PRKCH, MIR5088, ADM5, SCAF1, IRF3, NOSIP, AP2A1,
NDUFB1, CPSF2, SIGLEC6, SIGLEC12, ATXN3, LINC01530, LINC03033, FOXN3, CPT1C, RNU6ATAC, BRD3OS, BRD3, LOC100507205, SLC8A2, NAPA-AS1, NAPA, KLK15, NUP62, PRMT1, FOXN3-AS1, TBC1D17, AKT1S1, MIR4750, FOXN3-AS2, BCL2L12,
FCGRT, TSKS, ZNF175, KLHL22, ZNF74, OR52N5, WDR5, SPATA7, KCNK10, SIGLEC5, RCN3, CATSPERB, TTC8, P2RX6P, SLC7A4, P2RX6, LRRC74B, TRIP11, GPR65, HISLA, POM121L4P, TMEM191A, MED15, SCARF2, PPP4R3A,
IL4I1, ZC3H14, EFCAB11, NOP53, SNORD23, FBLN5, TC2N, TDP1, LRRC74BNL, THAP7, LZTR1, THAP7-AS1, AIFM3, GPR68, PTPN21, PSMC1, L3HYPDH, GPR135, JKAMP, BCRP2, KIAA0586, CCDC88C, DACT1, SIX6, C14orf39,
CRKL, SIX1, ARHGAP5-AS1, TIMM9, TOMM20L, RPS6KA5, GALC, EML5, NRDE2, SNORA11B, DGLUCY, DAAM1, KCNK13, DLGAP2, CCDC175, DHRS7, PCNX4, PPM1A, RTN1, PSMA3, ARID4A, PSMA3-AS1, TRMT5, SIX4, SNAP29,
SERPIND1, ARHGAP5, ACTR10, AKAP6, LINC00642, NUBPL, VAV2, KIR2DL1, MNAT1, ARMH4, CALM1, SLC35F4, PI4KA, TTC7B

Low copy number (299):
KCTD6, RBM7, DNAH17, ASB14, NXPE2, NXPE1, CFAP206, DCLK2, CEP15, SLMAP, MIR548F3, REXO2, NXPE4, HTR3B, HTR3A, USP28, CAMK1D, ACOX2, APOA5, APOA4, SIK3-IT1, HCG26, RPP14, RAB11FIP2, ARF4,
EIF4E3, TMEM150B, DENND6A, AKR1E2, FEZF2, APPL1, FAM107A, TASOR, PDHB, ARHGEF3-AS1, TSTD2, FAM3D, DNAH12, ZPR1, HCP5, C11orf71, MICA, CFAP20DC, PAFAH1B2, SPPL2C, MAPT-AS1, TBC1D3H, PXK, NNMT, DCTN6,
LINC01239, PPP1R42, CMIP, POLB, DKK4, IPO11, PDE12, VDAC3, PTPRG-AS1, BUD13, GINS4, CHRNA6, FLNB, NKX6-3, MIR486-1, DNASE1L3, SFRP1, AP3M2, APOA1, APOC3, MIR4469, GOLGA7, MAP3K5, MEG9, SMIM19,
LINC00900, KAT6A, RNF170, LINC00511, THAP1, CHRNB3, POTEA, FNTA, HGSNAT, HOOK3, POMK, BMPR2, CADM1, SLC18A1, SLC38A6, IKBKB, NPSR1, SCP2D1-AS1, IL17RD, C14orf132, PNMA3, ABHD6, KLHL32, SLC20A2, HESX1,
GABRR2, SPATA12, ZBTB16, LOC100288974, ARSB, SVEP1, MED24, CCDC66, BDKRB1, PLAT, SIK3, EGF, SPATA13, LMTK1, SNORD96A, KANK1, CADPS, ARHGEF3, HTR7P1, SPRYD3, NUTM2A, SMARCA2, HEBP1, GRHL2, IFNK,
C9orf72, AP4S1, LINC00673, ASB13, FMN1, AGAP1, STAM, PALM2AKAP2, GPAT4, REEP1, ADA, SNORD95, CCDC91, LDC1P, SPACA5B, LOC339166, SPACA5, CASC2, RACK1, MOB3B, EQTN, MIR4420, MGAT5B, TAFA5, SH3KBP1,
LRRC19, CD300LD-AS1, CD300LD, SMYD3, OR5P2, GRIK2, SLC39A11, LOC389765, ANK1, ZMIZ1, PLAA, CAAP1, IFT74, TPM2, TLN1, CA9, CREB3, NPR2, GBA2, RGP1, MSMP, CCDC107, SIT1, ARHGEF39, RMRP,
FAM221B, SPAG8, HINT2, CD72, TESK1, MIR4667, OR13J1, HRCT1, SPAAR, TMEM8B, CIMIP2B, OR2S2, INTS3, RCL1, DCAF12, CD300C, CFHR3, ATP8B5P, IQGAP2, CAMTA1, LOC643542, MIR5692A1, CD300E, UBAP1, SPATA31F2P,
DNAJB5, VCP, PIGO, ATOSB, FANCG, STOML2, SPATA31G1, PHF24, SPATA31F1, CNTFR-AS1, CCL21, CCL27, CCL19, IL11RA, SPMIP6, MYORG, NUDT2, LAPTM5, SNORD121A, RPP25L, SIGMAR1, UNC13B, KIF24, ENHO, DNAI1,
FAM219A, GALT, CCIN, GNE, RECK, LOC100506422, ERC2, UBE2R2, RNF38, CLTA, SLC6A10P, DCTN3, ARID3C, RUSC2, MSRA, MIR876, LINC01242, MELK, CNTFR, MIR873, UBAP2, MIR4540, MIR4475, COL23A1, CACNA1B,
PTPRG, ADARB2, CACNA2D3, IFNA4, GLIPR2, MCF2L, GPR27, PROK2, STMN4, SV2C, DNAH11, NIBAN1, TEK, RYR2, CACNA1C, ALK, IFNA21, GRHPR, TGFBR3, EBLN3P, MIR4476, ANKS1B, PML, LINC00870, HDAC4,
IQSEC3, ZBTB5, TOMM5, TRMT10B, EXOSC3, CYP2E1, POLR1E, FBXO10, LINC00298, MTARC2, CARMIL1, HS6ST3, CDH13, FRMPD1, ANKRD20A5P, SLC25A51, FAM95C, MIR3156-2, NLGN1, KLHL7-DT, ALDH1B1, IGFBPL1, NAPG, ZCCHC7
